Organism: Mus musculus
Source: Mouse Genome Informatics, Mammalian Phenotype annotations of single-gene genotypes

Genes whose perturbation gives this phenotype (10):
- Adra1a (adrenergic receptor, alpha 1a): Adra1a<tm1Pcs>/Adra1a<tm1Pcs> PMID:12093905
- Ap4e1 (adaptor-related protein complex AP-4, epsilon 1): Ap4e1<tm1b(KOMP)Wtsi>/Ap4e1<tm1b(KOMP)Wtsi>
- Calca (calcitonin/calcitonin-related polypeptide, alpha): Calca<tm1Hku>/Calca<tm1Hku> PMID:11717154
- Casq2 (calsequestrin 2): Casq2<tm1b(KOMP)Wtsi>/Casq2<+>
- Cyp19a1 (cytochrome P450, family 19, subfamily a, polypeptide 1): Cyp19a1<tm1Esi>/Cyp19a1<tm1Esi> PMID:15178650
- Hdac1 (histone deacetylase 1): Hdac1<tm1b(EUCOMM)Wtsi>/Hdac1<+>
- Idua (iduronidase, alpha-L): Idua<tm1Efn>/Idua<tm1Efn> PMID:15979918
- Nhlh1 (nescient helix loop helix 1): Nhlh1<tm1Irk>/Nhlh1<tm1Irk> PMID:12077327
- Ppp2r2b (protein phosphatase 2, regulatory subunit B, beta): Ppp2r2b<tm1b(KOMP)Wtsi>/Ppp2r2b<tm1b(KOMP)Wtsi>
- Prkar1a (protein kinase, cAMP dependent regulatory, type I, alpha): Prkar1a<tm1Gsm>/Prkar1a<+> PMID:15371594

Phenotype: decreased heart rate variability
reduced variation of beat-to-beat intervals of the heart that occurs in conjunction with the respiratory cycle
Identifier: MP:0003929
Synonyms: decreased heart rate variation; decreased HRV; decreased respiratory sinus arrhythmia; reduced heart rate variation; reduced HRV
Parent terms: is a abnormal sinus arrhythmia
